Organism: Mus musculus
Source: Gene Ontology annotations
Aspect: biological process
Evidence codes: IDA direct assay; IMP mutant phenotype

Genes annotated directly (3):
- Megf10 (multiple EGF-like-domains 10): involved in, IMP PMID:31267131
- Sdc1 (syndecan 1): involved in, IDA PMID:9218485
- Sox15 (SRY (sex determining region Y)-box 15): acts upstream of or within, IMP (results in development of skeletal muscle myoblast) PMID:15367664

GO term: myoblast development
The process whose specific outcome is the progression of the myoblast over time, from its formation to the mature structure. A myoblast is a mononucleate cell type that, by fusion with other myoblasts, gives rise to the myotubes that eventually develop into skeletal muscle fibers.
Identifier: GO:0048627
Parent terms: is a cell development; part of myoblast differentiation
